# MAP9

Organism: Homo sapiens
Source: miEAA, NPInter mature

microRNAs (25):
hsa-miR-1206, hsa-miR-1231, hsa-miR-126-3p, hsa-miR-139-3p, hsa-miR-149-3p, hsa-miR-15a-3p, hsa-miR-205-3p, hsa-miR-214-3p, hsa-miR-3126-3p, hsa-miR-3163, hsa-miR-3166, hsa-miR-3168, hsa-miR-323a-3p, hsa-miR-424-3p, hsa-miR-4291, hsa-miR-433-3p, hsa-miR-449c-3p, hsa-miR-548l, hsa-miR-561-3p, hsa-miR-618, hsa-miR-655-3p, hsa-miR-664a-3p, hsa-miR-761, hsa-miR-938, hsa-miR-944
